Gonadal Dysgenesis, 46,XY
Homo sapiens, Enrichr library DisGeNET

Set type: genes associated with a disease
Resource: https://www.disgenet.org

Genes (15):
- CBX2 (chromobox 2)
- DHH (desert hedgehog signaling molecule)
- DMRT1 (doublesex and mab-3 related transcription factor 1)
- F8 (coagulation factor VIII)
- GATA4 (GATA binding protein 4)
- MAP3K1 (mitogen-activated protein kinase kinase kinase 1)
- NR0B1 (nuclear receptor subfamily 0 group B member 1)
- NR5A1 (nuclear receptor subfamily 5 group A member 1)
- SGSM3 (small G protein signaling modulator 3)
- SOX3 (SRY-box transcription factor 3)
- SOX9 (SRY-box transcription factor 9)
- SRY (sex determining region Y)
- WT1 (WT1 transcription factor)
- ZFPM2 (zinc finger protein, FOG family member 2)
- ZFY (zinc finger protein Y-linked)
